microRNA set: Dusp16
Species: Mus musculus
Database: miEAA, NPInter mature

microRNAs (3):
mmu-miR-188-3p, mmu-miR-199b-3p, mmu-miR-199a-3p
